# NORDIHYDROGUAIARETIC ACID

Organism: Homo sapiens
Source: DSigDB
Evidence: ChEMBL activity

Targets (26):
- HSP90AB1 (heat shock protein 90 alpha family class B member 1): IC50 2623.2 nM
- ALOX15 (arachidonate 15-lipoxygenase): Potency 1258.9 nM; Potency 631.0 nM
- KDM4E (lysine demethylase 4E): Potency 22387.2 nM; Potency 14125.4 nM
- GLA (galactosidase alpha): Potency 11220.2 nM
- FEN1 (flap structure-specific endonuclease 1): Potency 751.9 nM
- RECQL (RecQ like helicase): Potency 2511.9 nM; Potency 2818.4 nM; Potency 11220.2 nM; Potency 44668.4 nM
- CYP2C9 (cytochrome P450 family 2 subfamily C member 9): Potency 1584.9 nM; AC50 12589.2 nM; Potency 12589.3 nM
- MAPT (microtubule associated protein tau): Potency 15848.9 nM; Potency 11220.2 nM
- THPO (thrombopoietin): Potency 5011.9 nM
- CBX1 (chromobox 1): Potency 31622.8 nM
- AR (androgen receptor)
- CYP2D6 (cytochrome P450 family 2 subfamily D member 6 (gene/pseudogene)): Potency 25118.9 nM
- CYP3A4 (cytochrome P450 family 3 subfamily A member 4): Potency 12589.3 nM
- CYP2C19 (cytochrome P450 family 2 subfamily C member 19): Potency 6309.6 nM
- EHMT2 (euchromatic histone lysine methyltransferase 2): Potency 794.3 nM; Potency 3981.1 nM
- ALOX15B (arachidonate 15-lipoxygenase type B): Potency 3162.3 nM; Potency 1584.9 nM; Potency 1258.9 nM
- MPHOSPH8 (M-phase phosphoprotein 8): Potency 25118.9 nM; Potency 23778.1 nM
- ALDH1A1 (aldehyde dehydrogenase 1 family member A1): Potency 158.5 nM; Potency 2238.7 nM; Potency 28183.8 nM; Potency 10000.0 nM
- ESR1 (estrogen receptor 1): IC50 22193.7 nM
- TP53 (tumor protein p53): Potency 19952.6 nM
- POLB (DNA polymerase beta): Potency 794.3 nM
- HPGD (15-hydroxyprostaglandin dehydrogenase): Potency 14125.4 nM; Potency 12589.3 nM; Potency 3162.3 nM
- HSP90AA1 (heat shock protein 90 alpha family class A member 1): IC50 2623.2 nM
- NFKB1 (nuclear factor kappa B subunit 1): Potency 7943.3 nM
- HSD17B10 (hydroxysteroid 17-beta dehydrogenase 10): Potency 7943.3 nM; Potency 125.9 nM; Potency 2511.9 nM; Potency 1000.0 nM
- KDM4A (lysine demethylase 4A): Potency 22387.2 nM
